microRNA: cfa-miR-15b
Species: Canis lupus familiaris
Database: miRDB v6.0
Method: targets predicted by MirTarget, scored from 50 to 100; a score above 80 is most likely real

Predicted targets, score 80 to 90 (106):
- SETD3 (SET domain containing 3, actin N3(tau)-histidine methyltransferase)
- PPM1E (protein phosphatase, Mg2+/Mn2+ dependent 1E)
- G2E3 (G2/M-phase specific E3 ubiquitin protein ligase)
- PDZD8 (PDZ domain containing 8)
- HSPE1 (heat shock 10kDa protein 1 (chaperonin 10))
- CAPS2 (calcyphosine 2)
- FBXW7 (F-box and WD repeat domain containing 7)
- SYT4 (synaptotagmin 4)
- SIPA1L2 (signal induced proliferation associated 1 like 2)
- ARHGAP12 (Rho GTPase activating protein 12)
- SEH1L (SEH1 like nucleoporin)
- SLC20A2 (solute carrier family 20 member 2)
- SLC10A6 (solute carrier family 10 member 6)
- PIKFYVE (phosphoinositide kinase, FYVE-type zinc finger containing)
- TMEM74B (transmembrane protein 74B)
- IL31RA (interleukin 31 receptor A)
- ACSL4 (acyl-CoA synthetase long chain family member 4)
- CYP4A38 (cytochrome P450 4A38)
- NEK10 (NIMA related kinase 10)
- PAFAH1B1 (platelet activating factor acetylhydrolase 1b regulatory subunit 1)
- AKAP17B (A-kinase anchoring protein 17B)
- CCND2 (cyclin D2)
- TLK1 (tousled like kinase 1)
- XKR8 (XK related 8)
- SLC25A37 (solute carrier family 25 member 37)
- SON (SON DNA and RNA binding protein)
- SLIT2 (slit guidance ligand 2)
- YWHAH (tyrosine 3-monooxygenase/tryptophan 5-monooxygenase activation protein eta)
- PKDCC (protein kinase domain containing, cytoplasmic)
- AMOTL1 (angiomotin like 1)
- CAPN6 (calpain 6)
- DESI1 (desumoylating isopeptidase 1)
- SLC13A3 (solute carrier family 13 member 3)
- ZBTB39 (zinc finger and BTB domain containing 39)
- BTLA (B and T lymphocyte associated)
- ARPIN (actin related protein 2/3 complex inhibitor)
- LOC102153191 (membrane-spanning 4-domains subfamily A member 4A-like)
- PIK3R1 (phosphoinositide-3-kinase regulatory subunit 1)
- ACOT13 (acyl-CoA thioesterase 13)
- CAPZA2 (capping actin protein of muscle Z-line subunit alpha 2)
- RNF144B (ring finger protein 144B)
- KIF21A (kinesin family member 21A)
- CYP4A37 (cytochrome P450 4A37)
- DNAJB4 (DnaJ heat shock protein family (Hsp40) member B4)
- ADGRL1 (adhesion G protein-coupled receptor L1)
- ZNF367 (zinc finger protein 367)
- GRM7 (glutamate metabotropic receptor 7)
- CDCA4 (cell division cycle associated 4)
- MAP2K1 (mitogen-activated protein kinase kinase 1)
- MAP7 (microtubule associated protein 7)
- RBM6 (RNA binding motif protein 6)
- CREBRF (CREB3 regulatory factor)
- LOC102156157 (zinc finger protein 660-like)
- FNTA (farnesyltransferase, CAAX box, subunit alpha)
- RBBP6 (RB binding protein 6, ubiquitin ligase)
- TBPL1 (TATA-box binding protein like 1)
- MED26 (mediator complex subunit 26)
- ELL (elongation factor for RNA polymerase II)
- ATG14 (autophagy related 14)
- IKBKB (inhibitor of nuclear factor kappa B kinase subunit beta)
- RAB9A (RAB9A, member RAS oncogene family)
- RFX3 (regulatory factor X3)
- MYT1L (myelin transcription factor 1 like)
- VAPB (VAMP associated protein B and C)
- ARHGAP19 (Rho GTPase activating protein 19)
- SKI (SKI proto-oncogene)
- CASQ2 (calsequestrin 2)
- MDN1 (midasin AAA ATPase 1)
- PLEKHA5 (pleckstrin homology domain containing A5)
- ISLR (immunoglobulin superfamily containing leucine rich repeat)
- NFE2L1 (NFE2 like bZIP transcription factor 1)
- CDC27 (cell division cycle 27)
- LRRN3 (leucine rich repeat neuronal 3)
- ATF6 (activating transcription factor 6)
- CNOT6L (CCR4-NOT transcription complex subunit 6 like)
- ARIH1 (ariadne RBR E3 ubiquitin protein ligase 1)
- SEL1L3 (SEL1L family member 3)
- KANK1 (KN motif and ankyrin repeat domains 1)
- ST8SIA3 (ST8 alpha-N-acetyl-neuraminide alpha-2,8-sialyltransferase 3)
- POLR3F (RNA polymerase III subunit F)
- FBXO21 (F-box protein 21)
- SGK1 (serum/glucocorticoid regulated kinase 1)
- PELI3 (pellino E3 ubiquitin protein ligase family member 3)
- TRUB1 (TruB pseudouridine synthase family member 1)
- EPHA7 (EPH receptor A7)
- WIPI2 (WD repeat domain, phosphoinositide interacting 2)
- COL12A1 (collagen type XII alpha 1 chain)
- SLC36A1 (solute carrier family 36 member 1)
- CUL2 (cullin 2)
- PPP2R5C (protein phosphatase 2 regulatory subunit B'gamma)
- MYBL1 (MYB proto-oncogene like 1)
- ACTR2 (actin related protein 2)
- WNT7A (Wnt family member 7A)
- LOC491890 (diphosphoinositol polyphosphate phosphohydrolase 3-beta)
- UBFD1 (ubiquitin family domain containing 1)
- AWAT1 (acyl-CoA wax alcohol acyltransferase 1)
- PPP1R2 (protein phosphatase 1 regulatory inhibitor subunit 2)
- TMEM245 (transmembrane protein 245)
- GPATCH8 (G-patch domain containing 8)
- ATP7A (ATPase copper transporting alpha)
- TRIM59 (tripartite motif containing 59)
- LRP6 (LDL receptor related protein 6)
- GABARAPL1 (GABA type A receptor associated protein like 1)
- NRBP1 (nuclear receptor binding protein 1)
- ATXN1L (ataxin 1 like)
- STEAP3 (STEAP3 metalloreductase)

Predicted targets, score 90 to 100 (45):
ST6GALNAC5, CPEB2, SMAD7, SLC12A2, AKT3, SLC6A11, STXBP5, DDX3X, LAMP2, GLYATL3, ASH1L, PISD, APLN, C10H2orf42, HSPA4L, ARL2, IPO7, NFRKB, STOX2, UBE4B, BTRC, CYP26B1, WEE1, DCLK1, RNF10,
USP25, STK33, FAM89B, AHCYL2, NAPG, ARL3, ZNF622, SREK1, XPO7, PTPN4, MGAT4A, PLA2G15, KIF5C, SBNO1, VEGFA, SALL1, DCP1A, RASGEF1B, MYLK, TRMT9B

Transcript models since retired from RefSeq, score 80 or more (290):
XM_003432101, XM_003432525, XM_003433204, XM_003433309, XM_005615259, XM_005615335, XM_005615498, XM_005615653, XM_005615681, XM_005615890, XM_005615893, XM_005615894, XM_005615897, XM_005615900, XM_005615908, XM_005615911, XM_005615912, XM_005615913, XM_005615917, XM_005616902, XM_005617396, XM_005617587, XM_005618244, XM_005618264, XM_005618278,
XM_005618816, XM_005618865, XM_005619549, XM_005620606, XM_005621177, XM_005621412, XM_005622125, XM_005622592, XM_005622595, XM_005623202, XM_005623558, XM_005623820, XM_005623821, XM_005623882, XM_005623884, XM_005624145, XM_005624269, XM_005624270, XM_005624392, XM_005624393, XM_005624394, XM_005624395, XM_005624950, XM_005625638, XM_005626192,
XM_005627658, XM_005628258, XM_005628259, XM_005628260, XM_005628261, XM_005628262, XM_005628263, XM_005628451, XM_005629339, XM_005629792, XM_005629913, XM_005629914, XM_005630002, XM_005630004, XM_005630085, XM_005630088, XM_005630572, XM_005631149, XM_005631824, XM_005631906, XM_005631912, XM_005631914, XM_005631915, XM_005632519, XM_005632736,
XM_005633346, XM_005633348, XM_005633635, XM_005633847, XM_005634272, XM_005634273, XM_005634274, XM_005634342, XM_005634343, XM_005634344, XM_005634464, XM_005634742, XM_005634939, XM_005636015, XM_005636016, XM_005636478, XM_005636808, XM_005636809, XM_005637087, XM_005637186, XM_005637867, XM_005638026, XM_005638069, XM_005638070, XM_005638071,
XM_005638157, XM_005638678, XM_005638688, XM_005638873, XM_005639115, XM_005639480, XM_005639481, XM_005639863, XM_005640148, XM_005640594, XM_005640990, XM_005641187, XM_005641188, XM_005641189, XM_005641357, XM_005641698, XM_014106573, XM_014106760, XM_014107129, XM_014107258, XM_014107259, XM_014107260, XM_014107261, XM_014107301, XM_014107302,
XM_014107715, XM_014107716, XM_014107717, XM_014107718, XM_014107719, XM_014107737, XM_014107920, XM_014107922, XM_014107923, XM_014108408, XM_014108409, XM_014108410, XM_014108411, XM_014108412, XM_014108413, XM_014108426, XM_014108431, XM_014108662, XM_014108786, XM_014108790, XM_014108794, XM_014108914, XM_014108915, XM_014108916, XM_014108917,
XM_014108918, XM_014109365, XM_014109999, XM_014110631, XM_014110910, XM_014111205, XM_014111316, XM_014111406, XM_014111562, XM_014111644, XM_014111645, XM_014111668, XM_014111669, XM_014111670, XM_014111671, XM_014111672, XM_014111761, XM_014111762, XM_014111763, XM_014111764, XM_014111852, XM_014111854, XM_014112266, XM_014112275, XM_014112320,
XM_014112322, XM_014112323, XM_014112324, XM_014112325, XM_014112326, XM_014112327, XM_014112328, XM_014112600, XM_014112601, XM_014112602, XM_014112603, XM_014112604, XM_014112605, XM_014112606, XM_014112608, XM_014112654, XM_014112744, XM_014112763, XM_014112764, XM_014112765, XM_014112788, XM_014113312, XM_014113708, XM_014114537, XM_014114539,
XM_014114540, XM_014114541, XM_014115029, XM_014115135, XM_014115182, XM_014115248, XM_014115336, XM_014115338, XM_014115598, XM_014115813, XM_014115995, XM_014116162, XM_014116179, XM_014116240, XM_014116241, XM_014116492, XM_014116517, XM_014116518, XM_014117234, XM_014117235, XM_014117236, XM_014117237, XM_014117238, XM_014117240, XM_014117591,
XM_014117728, XM_014117758, XM_014117761, XM_014117767, XM_014117768, XM_014118001, XM_014118118, XM_014118119, XM_014118253, XM_014119427, XM_014119542, XM_014119612, XM_014119640, XM_014120062, XM_014120063, XM_014120355, XM_014120356, XM_014120357, XM_014120358, XM_014120359, XM_014120360, XM_014120361, XM_014120561, XM_014120778, XM_014121080,
XM_014121081, XM_014121377, XM_014121426, XM_014121499, XM_014121500, XM_014121681, XM_014121983, XM_014122111, XM_014122293, XM_014122616, XM_014122617, XM_531700, XM_535985, XM_536048, XM_537487, XM_539446, XM_541002, XM_541005, XM_541303, XM_542722, XM_543825, XM_544207, XM_545359, XM_546292, XM_546398,
XM_546411, XM_547496, XM_547974, XM_549155, XM_844699, XM_845248, XM_846280, XM_846955, XM_847417, XM_848173, XM_848200, XM_848443, XM_850778, XM_857278, XM_859534
